PTB domain binding
Macaca mulatta, Gene Ontology annotations

Binding to a phosphotyrosine-binding (PTB) Binding to a phosphotyrosine-bindin domain.

Identifier: GO:0051425
Synonyms: phosphotyrosine-interacting domain binding
Parent terms: is a protein domain specific binding
Aspect: molecular function
Evidence codes: IEA electronic annotation

Genes annotated directly (3):
- APP (amyloid beta precursor protein): enables, IEA
- INSR (insulin receptor): enables, IEA
- NUP62 (nucleoporin 62): enables, IEA
